# taurine binding

Organism: Escherichia coli K-12
Source: Gene Ontology annotations
Aspect: molecular function
Evidence codes: IDA direct assay; NAS non-traceable author statement

Binding to taurine.

Complexes and other annotated entities (3):
- Taurine ABC transporter complex: enables, NAS PMID:10781534
- Taurine dioxygenase complex, dimeric: enables, IDA PMID:22221834
- Taurine dioxygenase complex, tetrameric: enables, IDA PMID:22221834

Identifier: GO:0030977
Parent terms: is a alkanesulfonate binding
